Disease: multiple acyl-CoA dehydrogenase deficiency
Species: Xenopus laevis
Database: Alliance of Genome Resources disease annotations
Description: An inherited metabolic disorder characterized by the body's inability to break down proteins and fats to produce energy. It is a disorder of fatty acid, amino acid, and choline metabolism and has an autosomal recessive inheritance pattern. It has material basis in mutations in the ETFA, ETFB and ETFDH genes. It presents three clinical phenotypes: a neonatal-onset form with congenital anomalies (type I), a neonatal-onset form without congenital anomalies (type II), and a late-onset form (type III). The neonatal-onset forms are usually fatal.
Identifier: DOID:0060358
Synonyms: Electron Transfer Flavoprotein Deficiency; electron transfer flavoprotein ubiquinone oxidoreductase deficiency; ETHYLMALONIC-ADIPICACIDURIA; Ethylmalonic Adipic Aciduria; Ethylmalonic-Adipic Acidurias; MADD
Parent terms: is a mitochondrial metabolism disease; is a amino acid metabolic disorder
Evidence codes: IEA electronic annotation

Associated genes (4):
- etfa.L (electron transfer flavoprotein subunit alpha L homeolog): implicated via orthology, IEA based on ETFA (Hsa)
- etfdh.L (electron transfer flavoprotein dehydrogenase L homeolog): implicated via orthology, IEA based on ETFDH (Hsa)
- etfb.L (electron transfer flavoprotein subunit beta L homeolog): implicated via orthology, IEA based on ETFB (Hsa)
- etfa.S (electron transfer flavoprotein subunit alpha S homeolog): implicated via orthology, IEA based on ETFA (Hsa)
